Pseudoaphakia
Homo sapiens, DisGeNET, curated associations

UMLS: C0524524
Class: Disease or Syndrome

Associated genes (24):
- CRYGS (crystallin gamma S): score 0.40; CTD; 1 papers
- ALDH3A1 (aldehyde dehydrogenase 3 family member A1): score 0.30; CTD; 1 papers
- AKR1B1 (aldo-keto reductase family 1 member B): score 0.30; CTD; 4 papers
- ATM (ATM serine/threonine kinase): score 0.30; CTD; 1 papers
- ATP2B1 (ATPase plasma membrane Ca2+ transporting 1): score 0.30; CTD; 1 papers
- COL2A1 (collagen type II alpha 1 chain): score 0.30; CTD; 1 papers
- CRYAA (crystallin alpha A): score 0.30; CTD; 1 papers
- CRYAB (crystallin alpha B): score 0.30; CTD; 1 papers
- CRYBB1 (crystallin beta B1): score 0.30; CTD; 1 papers
- CRYGC (crystallin gamma C): score 0.30; CTD; 2 papers
- CRYGD (crystallin gamma D): score 0.30; CTD; 2 papers
- ERCC6 (ERCC excision repair 6, chromatin remodeling factor): score 0.30; CTD; 1 papers
- GALK1 (galactokinase 1): score 0.30; CTD; 1 papers
- GJA8 (gap junction protein alpha 8): score 0.30; CTD; 1 papers
- LIM2 (lens intrinsic membrane protein 2): score 0.30; CTD; 1 papers
- MIP (major intrinsic protein of lens fiber): score 0.30; CTD; 1 papers
- PAX6 (paired box 6): score 0.30; CTD; 1 papers
- PITX3 (paired like homeodomain 3): score 0.30; CTD; 2 papers
- VIM (vimentin): score 0.30; CTD; 1 papers
- SLC4A4 (solute carrier family 4 member 4): score 0.30; CTD; 1 papers
- SLC33A1 (solute carrier family 33 member 1): score 0.30; CTD; 1 papers
- TDRD7 (tudor domain containing 7): score 0.30; CTD; 1 papers
- NDRG2 (NDRG family member 2): score 0.30; CTD; 1 papers
- MIR221 (microRNA 221): score 0.30; CTD; 1 papers
